NOTCH3 Activation and Transmission of Signal to the Nucleus
Rattus norvegicus, Reactome, Enrichment Map gene sets

Identifier: R-RNO-9013507.1
Note: members projected from human orthologs

Genes (19):
Adam10, Aph1a, Dll1, Dll4, Egf, Egfr, Jag1, Jag2, Ncstn, Notch3, Psen1, Psen2, Psenen, Rps27a, Ubb, Ubbl1, Ubc, Wwp2, Ybx1
